Disease: cone-rod dystrophy 16
Species: Rattus norvegicus
Database: Alliance of Genome Resources disease annotations
Description: A cone-rod dystrophy that has material basis in homozygous or compound heterozygous mutation in the C8ORF37 gene on chromosome 8q22.
Identifier: DOID:0111022
Synonyms: CORD16
Parent terms: is a cone-rod dystrophy; is a retinitis pigmentosa
Evidence codes: IEA electronic annotation

Associated genes (1):
- Cfap418 (cilia and flagella associated protein 418): implicated via orthology, IEA based on CFAP418 (Hsa), Cfap418 (Mmu)
